# ATP-dependent histone chaperone activity

Organism: Mus musculus
Source: Gene Ontology annotations
Aspect: molecular function
Evidence codes: IEA electronic annotation; IMP mutant phenotype; ISO sequence orthology

Binding to and carrying a histone or a histone complex to unload or deposit it as a nucleosome, driven by ATP hydrolysis.

Genes annotated directly (2):
- Myd88 (myeloid differentiation primary response gene 88): enables, IMP PMID:18319258
- Smarcad1 (SNF2 related chromatin remodeling ATPase with DExD box 1): enables, IEA; ISO

Further genes annotated to more specific terms (1):
Daxx

Identifier: GO:0140674
Parent terms: is a catalytic activity, acting on a protein; is a ATP-dependent chromatin remodeler activity; is a histone chaperone activity
Child terms with annotated genes: ATP-dependent H3-H4 histone complex chaperone activity (1)
